pyruvate decarboxylase activity
Nakaseomyces glabratus CBS 138, Gene Ontology annotations

Catalysis of the reaction: a 2-oxo acid = an aldehyde + CO2.

Identifier: GO:0004737
Parent terms: is a carboxy-lyase activity
Aspect: molecular function
Evidence codes: IDA direct assay

Genes annotated directly (1):
- PDC1 (indolepyruvate decarboxylase 1): enables, IDA PMID:15625313
